# GOCC_PROCENTRIOLE_REPLICATION_COMPLEX

Organism: Mus musculus
Source: MSigDB 2026.2.Mm, GO cellular component

procentriole replication complex

Members (6):
- Cep152 (centrosomal protein 152)
- Cep192 (centrosomal protein 192)
- Cpap (centrosome assembly and centriole elongation protein)
- Plk4 (polo like kinase 4)
- Sass6 (SAS-6 centriolar assembly protein)
- Stil (Scl/Tal1 interrupting locus)

Exact source: GO:0120099
